# Protein export

Organism: Drosophila melanogaster
Source: FlyEnrichr library KEGG 2019
Set type: genes taking part in a curated pathway

Genes (23):
- CG11110 (uncharacterized protein)
- CG13426 (uncharacterized protein)
- CG8860 (uncharacterized protein)
- CG9240 (uncharacterized protein)
- Gtp-bp
- Hsc70-3 (Heat shock protein 70 cognate 3)
- OXA1L (OXA1L mitochondrial inner membrane protein)
- Sec61alpha (Sec61 alpha subunit)
- Sec61beta (Sec61 beta subunit)
- Sec61gamma (Sec61 gamma subunit)
- Sec63 (Secretory 63)
- Spase12 (Spase 12-subunit)
- Spase22-23 (Spase 22/23-subunit)
- Spase25 (Spase 25-subunit)
- Srp14 (Signal recognition particle 14)
- Srp19 (Signal recognition particle 19)
- Srp54k (Signal recognition particle 54k)
- Srp68 (Signal recognition particle 68)
- Srp72 (Signal recognition particle 72)
- Srp9 (Signal recognition particle 9)
- SrpRbeta (Signal recognition particle receptor beta)
- Trp1 (Translocation protein 1)
- twr (twisted bristles roughened eye)
